Relations of Homo sapiens UGP2 in MSigDB transcription factor motif sets, through Pathway Commons

UGP2 has its expression controlled by CEBPB; ESRRA; MAZ; NR1H4; PCBP1; SP1.